Organism: Homo sapiens
Source: miEAA, miRWalk GO mature

microRNAs (9):
- hsa-let-7e-5p
- hsa-miR-10a-5p
- hsa-miR-124-3p
- hsa-miR-128-3p
- hsa-miR-26b-5p
- hsa-miR-532-3p
- hsa-miR-532-5p
- hsa-miR-92a-3p
- hsa-miR-99a-5p

microRNA set: GO0008276 protein methyltransferase activity
